# GOBP_NUCLEAR_MIGRATION_ALONG_MICROTUBULE

Organism: Mus musculus
Source: MSigDB 2026.2.Mm, GO biological process

nuclear migration along microtubule

Members (8):
- Syne2 (spectrin repeat containing, nuclear envelope 2)
- Tmem201 (transmembrane protein 201)
- Actr1a (ARP1 actin-related protein 1A, centractin alpha)
- Trim58 (tripartite motif-containing 58)
- Dctn2 (dynactin 2)
- Sun1 (Sad1 and UNC84 domain containing 1)
- Actr1b (ARP1 actin-related protein 1B, centractin beta)
- Sun2 (Sad1 and UNC84 domain containing 2)

Exact source: GO:0030473
